# abnormal spinal cord dorsal horn morphology

Organism: Mus musculus
Source: Mouse Genome Informatics, Mammalian Phenotype annotations of single-gene genotypes

any structural anomaly of the pronounced, dorsolaterally oriented ridge of grey matter in each lateral half of the spinal cord

Genes whose perturbation gives this phenotype (8):
- Frzb (frizzled-related protein): Frzb<tm1.1Fplu>/Frzb<tm1.1Fplu> PMID:22491945
- Hoxb8 (homeobox B8): Hoxb8<tm1.1Mrc>/Hoxb8<tm1.1Mrc> PMID:20510925
- L1cam (L1 cell adhesion molecule): L1cam<tm1Sor>/Y PMID:18550718
- Zic2 (zinc finger protein of the cerebellum 2): Zic2<tm1Jaru>/Zic2<tm1Jaru> PMID:10677508
- Runx3 (runt related transcription factor 3): Runx3<tm1Yg>/Runx3<tm1Yg> PMID:12093746
- Cntn2 (contactin 2): Cntn2<tm1Furl>/Cntn2<tm1Furl> PMID:18550718
- Ptf1a (pancreas specific transcription factor, 1a): Ptf1a<tm2Macd>/Ptf1a<tm2Macd> PMID:18198335
- Lbx1 (ladybird homeobox 1): Lbx1<tm1Thbr>/Lbx1<tm1Thbr> PMID:12358782; Lbx1<em1Mwil>/Lbx1<em1Mwil> PMID:34906895

Identifier: MP:0006282
Synonyms: abnormal dorsal horn morphology; abnormal posterior column morphology; abnormal posterior cornu morphology; abnormal posterior gray horn morphology; abnormal posterior horn morphology
Parent terms: is a abnormal spinal cord grey matter morphology
